Gene set: PMC7303083 F7
Species: Homo sapiens
Database: Enrichr library PFOCR Pathways 2023
Study: PMC7303083
Set type: genes read from a pathway figure of a published paper
Resource: https://pfocr.wikipathways.org/

Genes (10):
TAB2, AK1, IRAK4, IRAK2, TAB3, IRAK1, HMGB1, MYD88, TRAF6, SOD1
